# acute asthma

Organism: Homo sapiens
Source: Rat Genome Database disease ontology annotations
Evidence codes: IAGP association of genotype and phenotype; IEP expression pattern

An asthma that is characterized by severe and sudden onset of increasing wheezing, airways closing, smooth muscle contraction, mucus plugging and lower airway edema that may be reversible upon treatment.

Genes annotated directly (3):
- CXCL8 (C-X-C motif chemokine ligand 8): treatment, IEP PMID:30059697
- CYSLTR1 (cysteinyl leukotriene receptor 1): IAGP PMID:19524426
- IL33R (interleukin 33 receptor): IEP PMID:19254249 | severity, IAGP PMID:19254249

Shown not to apply (1):
- IL33R : no association, IAGP PMID:19254249

Further genes annotated to more specific terms (4):
IFNG, IL5, MPO, IL1B

Identifier: DOID:0080810
Parent terms: is a asthma
Child terms with annotated genes: status asthmaticus (4)
